WWP1 (Homo sapiens): relations recorded in MSigDB transcription factor motif sets

WWP1 has its expression controlled by CEBPG; ESR1; ESRRA; HSF1; MIF; PAX4; SF1; SP1; TP53.